# GCCSHPACAGNNQHIC*

Organism: Homo sapiens
Source: Probes & Drugs

Targets (4):
- CHRNA3 (cholinergic receptor nicotinic alpha 3 subunit): biochemical pActivity 8.96; cellular pActivity 8.96
- CHRNA4 (cholinergic receptor nicotinic alpha 4 subunit): biochemical pActivity 8.96
- CHRNA7 (cholinergic receptor nicotinic alpha 7 subunit): biochemical pActivity 8.96
- CHRNB2 (cholinergic receptor nicotinic beta 2 subunit): biochemical pActivity 8.96; cellular pActivity 8.96
